Organism: Homo sapiens
Source: Enrichr library Rare Diseases AutoRIF ARCHS4 Predictions
Set type: genes associated with a disease
Resource: https://amp.pharm.mssm.edu/geneshot/

Genes (200):
MXRA8, TUBB, PDIA6, COL6A1, CALU, SERPINH1, EFEMP2, CTNND1, ACTG1, HMGCR, PLOD1, CNOT12, SH2D4A, CDH2, LOXL2, FKBP9, AMOTL2, AJUBA, MRC2, COL12A1, FBN2, SAMD4A, HACD3, MEX3D, P4HA1,
FLRT3, LOX, CALD1, CD276, SMARCA1, GPX8, MORF4L2, YWHAE, CCN2, TEAD1, MDK, EHD2, PPIC, NEO1, GGH, PTPRK, PRDX4, YAP1, PARVA, SOX9, ADGRL2, MYH10, PGM3, DOCK1, EXT2,
IRS1, CSRP2, MSMO1, P3H2, RDX, PTPN21, LRRC17, FGFR1, ADH5, MAGED1, CTNNB1, TNFRSF12A, LOXL1, HMGB3, TJP1, LIMA1, WNT5A, KDELR2, ACAT2, ZDHHC9, FERMT2, FAM114A1, MPZL1, GLI3, CHPF,
C1orf198, NINL, RCN1, TMTC3, PTGFRN, SPARC, COL5A1, UFSP2, FDPS, NAV2, TMEM97, IDI1, LDLR, HDLBP, TCEAL9, CYP51A1, SLIT2, EFNB2, FSTL1, COL6A2, CASK, CTNNA1, MPDZ, PTPRG, ADAM9,
CNN3, NXN, SOWAHC, NID2, CDH11, SCD, FZD2, LRRC42, GPC6, SNX25, MID1, SKA2, FKBP10, WNT5B, PXDN, PTK7, LRIG3, CTTNBP2NL, COL4A5, UBFD1, FDFT1, CDON, AK4, SQLE, RAI14,
STC2, CBX5, FRAS1, PSAT1, PLS3, TOMM70, MFAP2, YES1, NECTIN3, NSDHL, WLS, ANTXR1, PTPN13, BZW1, NECTIN2, ADAMTS12, TSPAN6, KIRREL1, DAG1, RHBDF1, VASN, SLC39A7, HAS2, ACSL3, EVC,
CKAP4, AFAP1, PXDC1, SEPTIN11, MAGED2, TEAD2, COL5A2, TEAD3, LRP6, EXT1, PRXL2A, LAMB1, SEPTIN10, ENAH, SEPTIN2, SH3PXD2B, FADS1, SH3BP4, BEX3, IQCK, MYO1B, LSS, TMEM98, HMGCS1, DLG5,
SNX7, WWC2, TMEM47, CCN1, PSMB5, COL11A1, FN1, COL4A6, PDIA4, PLOD2, EPHB2, IDH1, TENM3, ACLY, LAMB2, MAGED4B, RHOBTB3, NFATC4, LTBP1, ERG28, LGR4, MAPK6, VANGL2, CREB3L1, LAMC1

Gene set: Smith-Lemli-Opitz syndrome type 2
